Organism: Mus musculus
Source: MSigDB 2026.2.Mm, Mammalian Phenotype Ontology

Members (8):
Gal, Zfp106, Ntf5, Ntf3, Ntrk2, Bdnf, Ngfr, Gdf15

Gene list: MP_ABNORMAL_L4_DORSAL_ROOT_GANGLION_MORPHOLOGY
any structural anomaly of the group of nerve cell bodies located on the dorsal spinal roots within the vertebral column at the level of the fourth lumbar vertebra
Exact source: MP:0001019
